RMDN2
Homo sapiens, miEAA, NPInter mature

microRNAs (2):
hsa-miR-371a-3p hsa-miR-376c-3p
